PD174461
Homo sapiens, Probes & Drugs

Targets (5):
- CCNA1 (cyclin A1): biochemical pActivity 7.92
- CCNA2 (cyclin A2): biochemical pActivity 7.92
- CCNT1 (cyclin T1): biochemical pActivity 7.96
- CDK2 (cyclin dependent kinase 2): biochemical pActivity 7.92
- CDK9 (cyclin dependent kinase 9): biochemical pActivity 7.96
